Armadillo
Homo sapiens, Harmonizome dataset InterPro Predicted Protein Domain Annotations

Link: https://www.ebi.ac.uk/interpro/entry/IPR000225
Set type: protein domain
Association: protein-protein domain associations by sequence similarity to domain signatures
Measurement: association by computational motif search

Genes (35):
- KPNA2 (karyopherin subunit alpha 2)
- JUP (junction plakoglobin)
- APC2 (APC regulator of Wnt signaling pathway 2)
- ARMCX1 (armadillo repeat containing X-linked 1)
- PKP1 (plakophilin 1)
- PKP3 (plakophilin 3)
- RAP1GDS1 (Rap1 GTPase-GDP dissociation stimulator 1)
- CTNNB1 (catenin beta 1)
- ARMC3 (armadillo repeat containing 3)
- KPNA1 (karyopherin subunit alpha 1)
- CTNND1 (catenin delta 1)
- ARVCF (ARVCF delta catenin family member)
- SPAG6 (sperm associated antigen 6)
- KPNA4 (karyopherin subunit alpha 4)
- ARMC8 (armadillo repeat containing 8)
- ODAD2 (outer dynein arm docking complex subunit 2)
- KPNA5 (karyopherin subunit alpha 5)
- PKP4 (plakophilin 4)
- USO1 (USO1 vesicle transport factor)
- PKP2 (plakophilin 2)
- ARMCX3 (armadillo repeat containing X-linked 3)
- ANKAR (ankyrin and armadillo repeat containing)
- KPNA6 (karyopherin subunit alpha 6)
- KPNB1 (karyopherin subunit beta 1)
- TMCO6 (transmembrane and coiled-coil domains 6)
- KPNA7 (karyopherin subunit alpha 7)
- ARMC6 (armadillo repeat containing 6)
- ARMC7 (armadillo repeat containing 7)
- CTNND2 (catenin delta 2)
- ARMC1 (armadillo repeat containing 1)
- KIFAP3 (kinesin associated protein 3)
- ARMC5 (armadillo repeat containing 5)
- GCN1 (GCN1 activator of EIF2AK4)
- KPNA3 (karyopherin subunit alpha 3)
- APC (APC regulator of Wnt signaling pathway)
